# Rufinamide

Organism: Homo sapiens
Source: DSigDB
Evidence: approved drug, ChEMBL activity

Targets (1):
- CBX1 (chromobox 1): Potency 6.0 nM
